Organism: Homo sapiens
Source: Enrichr library Rummagene transcription factors
Set type: gene sets mined from supplementary tables of open-access papers
Resource: https://rummagene.com/

Genes (35):
- ADA (adenosine deaminase)
- AREG (amphiregulin)
- ARNT (aryl hydrocarbon receptor nuclear translocator)
- ARTN (artemin)
- AXIN1 (axin 1)
- BACH1 (BTB domain and CNC homolog 1)
- BIRC2 (baculoviral IAP repeat containing 2)
- CCL11 (C-C motif chemokine ligand 11)
- CCL13 (C-C motif chemokine ligand 13)
- CCL15 (C-C motif chemokine ligand 15)
- CCL18 (C-C motif chemokine ligand 18)
- CCL19 (C-C motif chemokine ligand 19)
- CCL20 (C-C motif chemokine ligand 20)
- CCL23 (C-C motif chemokine ligand 23)
- CCL25 (C-C motif chemokine ligand 25)
- CCL28 (C-C motif chemokine ligand 28)
- CCL3 (C-C motif chemokine ligand 3)
- CCL3L1 (C-C motif chemokine ligand 3 like 1)
- CCL3L3 (C-C motif chemokine ligand 3 like 3)
- CCL4 (C-C motif chemokine ligand 4)
- CCL4L1 (C-C motif chemokine ligand 4 like 1)
- CCL4L2 (C-C motif chemokine ligand 4 like 2)
- CCL8 (C-C motif chemokine ligand 8)
- CD244 (CD244 molecule)
- CD28 (CD28 molecule)
- CD40 (CD40 molecule)
- CD5 (CD5 molecule)
- CD6 (CD6 molecule)
- CD83 (CD83 molecule)
- CD8A (CD8 subunit alpha)
- CDCP1 (CUB domain containing protein 1)
- CDSN (corneodesmosin)
- CKAP4 (cytoskeleton associated protein 4)
- CLEC4A (C-type lectin domain family 4 member A)
- NGF (nerve growth factor)

Set: PMC7858548-10875 2020 908 MOESM1 ESM.docx-0-4E-BP1 DLX4
Study: PMC7858548
